Transcription factor: TCF3 (transcription factor 3)
Species: Homo sapiens
Database: ChEA3 tissue library, other lower GI
Content: genes co-expressed with the factor in samples of this tissue

Co-expressed genes (300):
NCOR2, KHSRP, CIZ1, ADGRA2, PRRC2A, LTBP3, CIC, SH3GL1, DBN1, STRN4, ABCA2, PIK3R2, SEPTIN9, ATN1, PRR12, CLIP2, HNRNPUL1, ADGRL1, ADAMTS7, LRP3, PLXNA1, TRIM28, SDF4, AHDC1, MLLT1,
SCARF2, DGCR2, LTBP4, OAF, EFNB1, WIZ, COL6A1, SETD1A, GPSM1, SMO, ZFAND3, AGRN, GRINA, ARHGEF40, FSCN1, COL1A1, MXD4, LAMB2, FBRS, TTYH3, LMNB2, INTS1, PLXNB2, RAVER1, CSNK1G2,
ZDHHC8, ULK1, CTB-50L17.10, IQSEC1, RAI1, THRA, HCFC1, CLPTM1, BTBD2, MEGF8, CARM1, PTMS, TMEM94, SETD1B, PTBP1, AKT1, EPHB4, DCHS1, TM9SF4, LOXL1, MARVELD1, NECTIN2, DVL2, ATF4, TEAD3,
BIN1, GPC1, TRAF7, DAGLA, GIT1, B4GALNT4, ARHGEF17, LZTS2, ZNF362, ZNF358, RUSC2, MRC2, EFEMP2, SF1, RNF44, MTA1, GSK3A, PACS1, ZYX, COL6A2, PLOD1, ZNF865, PLD3, BCL9L, POLR2A,
TBC1D9B, SKI, BAG6, BMP1, CTDSP1, NFIX, CUL7, RBM15B, SCAF1, AGPAT1, DVL3, DOCK6, CD99L2, TNRC18, PRKACA, BGN, PCGF2, RXRB, HIC1, EVI5L, IDUA, PRKCSH, PKD1, ABL1, SOX12,
SBF1, AEBP1, SZRD1, CHERP, TP53I11, PCDHGC3, SGSH, DNM1, SMPD4, MED24, UBA1, RCOR2, SLC12A4, EIF4H, NOTCH3, MFAP2, EMILIN1, MAN2B1, CLIP3, LGALS3BP, AP2M1, ERF, DTX3, PBXIP1, BCORL1,
LLGL1, MARCKSL1, NOP53, SCAP, CD276, FKBP10, MTSS2, MBOAT7, PIP5K1C, UBE2I, TSPAN9, CNOT3, U2AF2, PHGDH, GNAI2, SERPINH1, PSKH1, LAMP1, ITGB5, ZBTB4, ANGPTL2, SF3A1, MXRA8, RUSF1, CALM3,
ZMIZ1, MLF2, ZNF512B, CBX6, COL16A1, CNOT12, FZR1, CLCN7, UBTF, TMEM250, EHD2, TLE5, PLPPR3, GLIS2, OBSL1, RNF187, SMTN, CSK, TCF7L1, DCTN1, EPB41L1, CCAR2, ELK1, DCTD, MEIS3,
ZNF853, GPR153, HPS1, BMERB1, MLXIP, PDLIM7, COL5A1, MEF2D, ATXN2L, TEAD2, TEF, KDM6B, LRRC4B, TMEM214, ASIC1, BCAR1, RXRA, ADGRB2, BAP1, MAGED2, CTBP1, KLHDC3, HDAC5, NOTCH1, OTUD5,
ZCCHC3, FGD1, PTK7, MBD6, CYGB, PCED1A, CPSF1, PPP1R12C, STK11, POM121, PHF2, INPPL1, PFN1, NISCH, CYB5R3, COLGALT1, NXN, POM121C, SHISA5, PSMD3, NT5DC2, SLC22A17, RAB11B, MYO1C, TAOK2,
SEC16A, MEPCE, ALKBH5, MAP4, HNRNPAB, ZC3H7B, ACTR1B, GNA12, PDZD4, FBRSL1, B4GALT2, TNPO2, CASKIN1, REPIN1, PDLIM1, NPTXR, QARS, EIF4G1, PCNX3, XXYLT1, ZNF469, CAVIN1, IP6K1, TSC22D4, RIN3,
USF2, TMEM119, PHF19, FAM53B, POFUT2, CRTAP, UAP1L1, GLI2, COL27A1, SREBF2, PRXL2B, FAAP100, CHD3, BRAT1, SDC3, NDST1, PPP6R1, SPINDOC, NES, NAB2, ARHGAP33, TFE3, USP22, FMOD, ADCY5
